Organism: Homo sapiens
Source: Harmonizome dataset TISSUES Text-mining Tissue Protein Expression Evidence Scores
Set type: tissue
Association: protein-tissue associations from automated text-mining of biomedical literature
Measurement: association by text-mining

Genes (4):
CRLF1 ENO2 MBP CD34

Set: posterior spinal root
The sensory division of each spinal nerve, attached centrally to the spinal cord and joining peripherally with the anterior (motor) root to form the nerve before it emerges through the intervertebral foramen: each posterior root bears a spinal ganglion and conveys sensory fibers to the spinal cord. There are 31 anterior and 31 posterior nerve roots: 8 cervical, 12 thoracic, 5 lumbar, 5 sacral, and 1 coccygeal. (BRENDA Tissue and Enzyme Source Ontology, BTO_0000360)
